Organism: Mus musculus
Source: miEAA, miRTarBase mature

microRNAs (1):
- mmu-miR-34b-5p

microRNA set: Nhlh1
